# mir-8069

Organism: Homo sapiens
Source: miEAA, miRBase Family precursor

microRNAs (2):
hsa-mir-8069-1, hsa-mir-8069-2
